Compounds and their targets, DGIdb
Organism: Homo sapiens
Each line gives the genes, then the name.

CCKBR (agonist; GuideToPharmacology) -> DESULFATED GASTRIN-71
CCKBR (agonist; GuideToPharmacology) -> GASTRIN-71
CCKBR (agonist; GuideToPharmacology) -> GASTRIN-34
CCKBR (agonist; GuideToPharmacology) -> CCK-4
CCKBR (agonist; GuideToPharmacology) -> DESULFATED GASTRIN-34
CCKBR (agonist; GuideToPharmacology) -> DESULFATED CHOLECYSTOKININ-8
CCKBR (agonist; GuideToPharmacology) -> [125I]GASTRIN
CCKBR (agonist; GuideToPharmacology) -> GASTRIN-14
CCKBR (agonist; GuideToPharmacology) -> [3H]GASTRIN
CCKBR (agonist; GuideToPharmacology) -> DESULFATED GASTRIN-14
CCKBR (agonist; GuideToPharmacology) -> DESULFATED GASTRIN-17
CCKBR (agonist; GuideToPharmacology); CCKAR (TTD) -> A-71378
CCKBR (agonist; GuideToPharmacology); CCKAR (agonist; ChEMBL, GuideToPharmacology) -> SINCALIDE
CCKBR (inhibitor; ChEMBL); CCKAR (inhibitor; ChEMBL, TTD) -> PROGLUMIDE
CCKBR (inhibitor; ChEMBL, GuideToPharmacology) -> CI-988
CCKBR (inhibitor; ChEMBL, GuideToPharmacology, TTD) -> NETAZEPIDE
CCKBR (inhibitor; ChEMBL, TTD) -> ITRIGLUMIDE
CCKBR (inhibitor; DTC, GuideToPharmacology) -> [3H]L365260
CCKBR (inhibitor; GuideToPharmacology) -> YM-022
CCKBR (inhibitor; GuideToPharmacology) -> LORGLUMIDE
CCKBR (inhibitor; GuideToPharmacology) -> [125I]-BDZ2
CCKBR (inhibitor; GuideToPharmacology) -> LY-288513
CCKBR (inhibitor; GuideToPharmacology) -> PD-135158
CCKBR (inhibitor; GuideToPharmacology) -> GV150013
CCKBR (inhibitor; GuideToPharmacology) -> L-740093
CCKBR (inhibitor; GuideToPharmacology) -> AG-041R
CCKBR (inhibitor; GuideToPharmacology) -> TETRONOTHIODIN
CCKBR (inhibitor; GuideToPharmacology); AR (DTC) -> DEVAZEPIDE
CCKBR (inhibitor; GuideToPharmacology, TTD) -> Z-360
CCKBR (inhibitor; GuideToPharmacology, TTD) -> JNJ-26070109
CCL11 (inhibitor; ChEMBL, TTD) -> BERTILIMUMAB
CCL17 (NCI); IL17F (NCI); IL17RC (NCI) -> RECOMBINANT INTERLEUKIN-17
CCL18 (inhibitor; ChEMBL) -> GREPAFLOXACIN HYDROCHLORIDE
CCL18 (inhibitor; ChEMBL) -> SITAFLOXACIN
CCL18 (inhibitor; ChEMBL) -> TNP-2092
CCL18 (inhibitor; ChEMBL) -> ZOLIFLODACIN
CCL18 (inhibitor; ChEMBL) -> DELAFLOXACIN MEGLUMINE
CCL18 (inhibitor; ChEMBL) -> ZABOFLOXACIN
CCL18 (inhibitor; ChEMBL) -> GARENOXACIN MESYLATE
CCL18 (inhibitor; ChEMBL) -> NADIFLOXACIN
